microRNA set: CTC-453G23.8
Species: Homo sapiens
Database: miEAA, NPInter mature

microRNAs (6):
- hsa-miR-1197
- hsa-miR-1224-3p
- hsa-miR-129-5p
- hsa-miR-1298-5p
- hsa-miR-205-5p
- hsa-miR-670-5p
